# TRAPPII protein complex

Organism: Aspergillus nidulans FGSC A4
Source: Gene Ontology annotations
Aspect: cellular component
Evidence codes: IBA biological aspect of ancestor; IDA direct assay; IEA electronic annotation

A complex that mediates intra-Golgi traffic, Golgi exit, endosome-to-Golgi traffic, and the trafficking of autophagy proteins from Golgi to the phagophore assembly site. Binds to a component of the COPI coat. In yeast it includes the following subunits: Bet3 (as homodimer), Bet5, Tca17, Trs20, Trs23, Trs31, Trs33, Trs65, Trs120, Trs130. The whole complex is thought to dimerize with itself.

Genes annotated directly (8):
- ANIA_01038 (transport protein particle complex II subunit TRS130): part of, IDA PMID:25831508; IBA; IEA
- ANIA_09086 (TRAPP complex core subunit BET3): part of, IDA PMID:25831508
- ANIA_11500 (TRAPP subunit TRS20): part of, IDA PMID:25831508; IBA
- ANIA_06533 (protein hypA): part of, IDA PMID:25831508; IBA
- ANIA_01248 (TRAPP trafficking subunit Trs65 domain-containing protein): part of, IBA; IEA
- ANIA_08828 (TRAPP subunit BET5): part of, IDA PMID:25831508; IBA
- ANIA_06825 (TRAPP subunit TRS31): part of, IBA
- ANIA_10826 (trafficking protein particle complex subunit): part of, IDA PMID:25831508

Identifier: GO:1990071
Parent terms: is a TRAPP complex; part of endosome; part of Golgi apparatus
